Atp1a2
Mus musculus, miEAA, miRTarBase mature

microRNAs (6):
- mmu-miR-24-3p
- mmu-miR-26a-5p
- mmu-miR-425-5p
- mmu-miR-541-5p
- mmu-miR-712-5p
- mmu-miR-9-5p
